# gamma-aminobutyric acid receptor life cycle pathway

Organism: Homo sapiens
Source: Harmonizome dataset Biocarta Pathways
Set type: pathway
Association: protein-pathway associations from curated pathways
Measurement: association by literature curation

Genes (15):
DNM1 GABARAP GABRA1 GABRA2 GABRA3 GABRA4 GABRA5 GABRA6 GPHN NSF SRC UBA1 UBE2A UBE3A UBQLN1
